ZEB2 (zinc finger E-box binding homeobox 2)
Homo sapiens, ChEA3 tissue library, cervix

Content: genes co-expressed with the factor in samples of this tissue

Co-expressed genes (300):
MAN1C1, FCGRT, RASSF2, TLR2, CPQ, BST1, CXCL14, LY96, GBP2, ITGAX, KCNJ2, CCR1, MAFF, NCF2, CD52, TMSB4XP4, S100A8, GLIPR2, IGSF6, TMBIM4, NEUROD2, PLEK, HSD17B11, TLR4, ARHGDIB,
AIF1, ENTPD1, TBXAS1, TYROBP, LCP2, S100A12, AC091633.2, PTPRE, RNASE6, ARHGAP15, FCGR3A, SINHCAFP3, PNPLA8, BAZ2B, TNFRSF1B, LCP1, FPR3, PECAM1, AQP9, ANKRD12, CYBB, APOBEC3D, GNLY, CTSS, GMFG,
CLEC4E, CLEC5A, EVI2A, ZPR1, SH3BGRL, DOCK2, PTPRC, SLA, AC073055.2, GPR65, CD28, CD163, Z97634.3, PIK3AP1, RPL21P107, CD58, CD48, GK, ASAH1, BMPR1B, HLA-DMA, SDCCAG8, VSIG4, CLEC7A, HNMT,
XCL2, LRRC69, PHACTR1, ATAD3C, ADAM28, AHDC1, ITGB2, BCL2A1, AC090498.1, QPCT, NPC2, FCAR, FGF23, RPL36A-HNRNPH2, CD3D, DPH3, JAML, COMMD6, LAMTOR3, HCLS1, CADM1, SELENOK, RP11-706O15.8, FCER1G, MAFB,
RASGEF1B, CD4, CLEC12A, PLBD1, LYN, CD53, RUNX3, DOCK10, LY86, P2RX4, CD300E, ZNF267, APBB1IP, LIMS1, IPCEF1, LYZ, MYO9A, RHOH, FGL2, DNMT3A, RP11-745O10.4, FPR1, COX17, CAMK2B, LILRA2,
IL1RN, CCRL2, TMEM50B, CD84, CD36, AC006386.1, AC012005.1, RP11-588L15.1, SLC7A7, GIMAP4, CLEC4D, PILRA, CTB-63M22.1, TREM1, DGKB, ZNF90, TMEM35B, NRBF2, C9orf72, AL513523.1, AL513523.2, NEDD4L, NFKBID, GPR84, CYTIP,
FLT1, TRIM22, RNF130, ACSL1, SDCBP, PLEKHO1, LPAR4, AC069542.1, PDGFA, RP11-570L14.1, EIF1B, GPR183, EYA1, CSF1R, TANK, RSU1, FCHO2, ELMO1, CARD16, IL1B, NLRP3, RP1-182O16.1, AC016739.2, KLRB1, RPL10P3,
AC017079.4, ARHGEF6, IRF2, USP8, ARID4B, FERMT3, COX16, RP11-139K1.2, KLHL6, RAB8B, RP11-244J10.1, ST8SIA4, ALOX5AP, RP11-203F10.6, LCMT2, CLEC4A, HCK, RIT1, TFEC, TNFSF13B, SERPINA1, FCRL2, TLE4, RPL3P4, SERPINB9,
ZNF662, MS4A6A, ATG3, THEMIS2, RP11-382D8.5, ANXA4, HLA-DPA1, RPS18P12, CKLF-CMTM1, GLRX, CHST5, FCN1, RP11-566K19.12, RPS6KA6, RP11-809N15.3, LSM3, HCST, ZNF708, PIK3R5, FCGR2B, KMT2E, ADGRE3, NSRP1, HAVCR2, CSTA,
RP11-771F20.1, CYP20A1, CFP, SCYL3, GIMAP7, LILRB2, COMMD10, IAH1, GRM3, RPL24P2, RPL34, FCGR1BP, FBXO33, RCBTB2, FAM74A4, C5orf58, TNFAIP6, DENND2A, SIGLEC10, LGALS2, RALYL, CCL3L3, ATP6V0E1, IL2RG, RP11-113I24.1,
CASP1, TAGAP, HLA-DRB3, ZNF302, CPB1, DNAJC15, PLAUR, RP11-346I3.2, RORB, CD86, PRKCB, HLA-DRB1, GVINP1, GNG10, ATP5PF, ARHGAP25, SPIB, LMNTD1, CPPED1, KCNJ15, ANKRD44, LILRA6, CSF2RB, ITSN2, NMI,
LAPTM5, RNF13, APOC1, RP11-864N7.2, SAMSN1, CCR5, C1orf162, SATB1, TMEM119, RP11-48B14.1, AC005480.1, YPEL5, NPL, PAG1, SCAPER, ABRACL, MPP1, C1orf54, CTD-2287O16.1, LPXN, SEC62, SNX20, RGS2, ATP6V1B2, IFNGR1
